Set: CYAZOFAMID
Species: Homo sapiens
Database: Harmonizome dataset DGIdb Drug Targets 2026
Description: A member of the class of imidazoles carrying dimethylsulfamyl, cyano, chloro and 4-tolyl substituents at positions 1, 2, 4 and 5 respectively. A fungicide used mainly for controlling Oomycete and Plasmodiophora diseases on potatoes and tomatoes. It is a skin and eye irritant and is moderately toxic to birds, most aquatic organisms, honeybees and earthworms. (Chemical Entities of Biological Interest Ontology, CHEBI_81841)
Link: https://dgidb.org/results?searchType=drug&searchTerms=CYAZOFAMID
Set type: drug
Association: protein-drug associations by data aggregation and curation
Measurement: association by data aggregation

Genes (2):
TP53 AR
